Organism: Homo sapiens
Source: ChEA3 tissue library, fibroblast
Content: genes co-expressed with the factor in samples of this tissue

Co-expressed genes (300):
ZNF460, KLHL11, RLIM, MED13, RP11-552E4.3, VWA8P1, MTND5P29, RBM15, CRYZP1, BACH1, SMG1P1, SMG1P3, PLCG2, DDX6, H1-2, VCPIP1, H1-4, BIRC6, ARFGEF2, KMT5B, CEP192, CIMAP2, SMCHD1, BDP1, RELL1,
RNF169, POMK, NUFIP2, DYRK1A, AC019181.3, HIPK3, KLHL15, TMEM62, H2AC20, RP11-17E4.1, ZNF699, PANK3, MSS51, H2BC4, TAOK1, H2BC18, DNAH1, AGBL3, RP11-445J14.1, ICE1, HECTD1, FEM1B, SACS, MYNN, CHD6,
H1-5, SP3, RP5-1158E12.2, RANBP2, SMAD4, H2BC12, H2AC11, H2BC5, WDFY3, MIB1, UBR1, HAPSTR1, H2AC13, CDK13, RPSAP20, NRIP1, PCDHB3, H1-3, ZDBF2, RPL9P3, ATM, LNPEP, MTND4LP1, TRIP12, SNX13,
RP11-598P20.3, H2AC6, DIDO1, ZBTB10, MRPS30, H2BC9, TASOR2, H3C3, H3C7, PLLP, H2BC21, ZBED6, CRYBG3, TRIO, THADA, RBM12B, FRYL, NBAS, H3C2, H3C10, H2BC8, H2AC8, TLK2, TMOD3, PRKDC,
BRWD1, SETX, H3C12, RNMT, RP1-34B20.21, FAT1, SMG1, RP11-29O6.2, TMPPE, H3C1, H3C8, AFF4, ZNF274, TMED7-TICAM2, LRPPRC, S100A5, ZNF417, H2AC16, H3C15, H3C14, HERC1, H2BC10, H2BC11, FBXW11, H2AC19,
PCNX1, RIF1, AL109923.1, NUP155, ZBTB11, ZBTB37, RLF, PANK2, CFAP144P1, AC002366.3, H2AC4, AP000769.1, IRGQ, PURB, CAND1, RP1-130L23.1, CAB39, BTAF1, MTRNR2L1, H2BC13, H2BC17, SLF2, CHD8, SRMP2, EIF4B,
NCKAP1, RGPD2, CEP350, CTNNB1, H2AC21, PPEF2, ACAP2, LRBA, SEC23A, JMY, TOMM70, H4C5, EIF5A2, ZNF776, SFT2D2, CLTC, ZNF740, DIP2B, LTN1, CHRNA10, RYKP1, ALMS1, ARHGAP5, MSH6, H3C11,
HNRNPA1P76, U51561.1, PPP4R2, HSPA13, ZNF451, ZNF841, MGA, ZNF24, MTX3, DNM1P51, PHF3, ATP11B, CEP97, USP37, SUB1P1, SLC25A24, CDK12, H2BC15, RALGAPA1, GIGYF2, ZNF354C, H2AC14, MTO1, DMXL1, PRKAA1,
SPG11, CLASP2, PRKCE, PSD3, SCAF8, NRSN1, UBA2, TRPS1, AHCTF1, RP11-73B8.2, MAPK9, MTCYBP4, PCNX4, TCF20, ETF1, FARP2, RETREG3, WAPL, GAPVD1, UBE3A, RC3H2, MYO1B, H4C2, NDUFS1, RP3-522J7.5,
BRAF, ZNF543, DDX17, ARHGEF12, H2AC17, URB2, ACOX1, OPA1, TNKS, ITCH, SPAG9, DST, ANKRD50, COX7CP1, PDS5A, MATR3, TRA2B, CLPB, PDE4D, FAF2, ZNF264, ATP13A3, AKAP13, ZNF736, BLTP1,
G3BP1, CAPRIN1, TIGD1, H4C11, KRT8P46, CDKN1B, NCOA2, NF1, H4C8, H4C14, NCOA3, RGPD8, RIMBP3C, NUP153, DNM1P47, YTHDC2, H3C13, UBR5, H2BC14, AC096949.1, LL0XNC01-116E7.5, SPDL1, DDB1, SMAD5, ERCC6L2,
NSD1, ELK4, RBM39, SCRN3, HNRNPU, ZFYVE9, TNPO1, ZNF217, PTPRS, KRT18P55, RP13-672B3.5, KDM5A, ERLN, SKP2, TET2, URB1, MTRNR2L6, EXOC8, RP11-216N14.7, NOTCH2NLA, UBR4, USP9X, NAB1, SMCR8, FOXN2

Transcription factor: ZNF805 (zinc finger protein 805)
